Organism: Homo sapiens
Source: RegNetwork

Targets (1):
- TRADD (TNFRSF1A associated via death domain)

Regulator: CNTRL (centriolin)
